Organism: Caenorhabditis elegans
Source: WormEnrichr library GO Biological Process AutoRIF
Set type: genes linked to the term through PubMed papers that mention both

Genes (370):
aak-2 acbp-1 ace-1 ace-2 acr-12 acr-16 acr-2 acr-23 acr-8 acs-7 agef-1 agr-1 aho-3 alfa-1 alkb-8 anc-1 anmt-1 arf-1 arrd-17 ash-2 ast-1 atn-1 B0280.11 bam-2 bkip-1
bli-3 bro-1 casy-1 catp-5 catp-6 catp-7 ccep-290 cdc-25.1 cdk-1 cdk-5 cdka-1 cdr-1 cdr-4 cdr-6 ced-1 ced-10 ced-3 ced-6 ced-9 ceh-14 ceh-20 ceh-22 ceh-36 ceh-51 cgh-1
cha-1 chc-1 che-1 che-14 chup-1 cki-1 clr-1 cnb-1 col-12 col-121 col-43 cpz-1 crt-1 ctn-1 cut-6 cysl-1 cysl-2 daf-16 daf-19 daf-2 daf-6 daf-7 dat-1 dcap-1 deg-3
dhc-1 dhs-21 dig-1 djr-1.1 dkf-2 dlk-1 dog-1 dop-2 dop-3 dop-5 dop-6 dpy-10 dpy-13 dpy-19 dpy-2 dpy-27 dpy-7 duox-2 dyf-3 dyn-1 eat-4 eat-6 ect-2 egl-1 egl-15
egl-17 egl-19 egl-30 egl-6 ego-2 eif-3.K elpc-1 elt-2 emb-30 emb-9 epn-1 ethe-1 eva-1 exc-4 exp-1 F46C5.9 fbl-1 fer-1 flp-10 flp-17 flp-18 flp-21 fre-1 fsn-1 fzy-1
gar-2 gar-3 gbb-1 gcy-18 gcy-23 gcy-35 gcy-36 gcy-5 gcy-8 gem-1 glb-5 glo-4 glp-1 glr-1 glr-2 gon-1 gon-2 gpa-12 gpa-13 gpb-2 gpx-1 gpx-2 gpx-6 gpx-7 grl-21
hal-3 hbl-1 hif-1 hip-1 his-24 hlh-14 hpl-1 hrg-11.3 hsp-16.2 ifta-2 ify-1 igdb-2 ina-1 ins-6 ins-7 irx-1 jmjd-1.2 jmjd-3.1 K07C5.2 klc-2 klp-4 kvs-1 kvs-4 lec-8 let-23
let-268 let-60 let-92 lev-8 lgg-1 lgg-2 lig-4 lin-1 lin-11 lin-12 lin-23 lin-3 lin-61 lis-1 lmp-1 lsy-2 ltah-1.1 mab-21 mbtr-1 mdf-1 mec-10 mec-19 mec-4 mec-6 med-1
med-2 mep-1 mett-10 mfb-1 mig-17 mig-2 mls-2 mlt-7 mml-1 mnm-2 moc-3 mod-1 mog-4 mog-5 mps-1 mps-2 mps-4 mpz-1 msra-1 mxl-2 nab-1 nca-2 ncbp-2 nex-1 nex-4
nhr-114 nhr-25 nhr-40 nlp-1 nob-1 npr-1 npr-11 nprl-2 nrde-1 nrde-2 nrde-3 nrde-4 nrx-1 nud-1 nud-2 nuo-1 ocr-1 ocr-2 odr-3 ooc-5 osm-9 oxi-1 paa-1 pam-1 par-3
par-6 pash-1 pat-3 pat-4 pdf-1 pdfr-1 pdr-1 pha-2 pha-4 pho-1 pinn-1 pkc-3 poml-1 pop-1 psa-3 ptp-3 ptr-24 puf-8 puf-9 rab-35 rab-5 rab-7 rac-2 rad-51 rbr-2
rhgf-2 rho-1 rin-1 rme-1 rme-4 rnt-1 rpm-1 rsf-1 sas-5 sas-6 sax-3 sax-7 ser-1 ser-2 ser-3 ser-4 ser-5 ser-7 set-1 set-2 seu-1 sfa-1 sid-1 sid-2 sir-2.1
skpt-1 slo-1 slt-1 smc-4 smo-1 snb-1 snf-3 sol-1 spd-2 spd-5 spe-10 spe-9 spr-1 spr-5 sqrd-1 src-2 srgp-1 sth-1 such-1 sup-1 sur-6 svh-2 swip-10 syd-1 syd-2
tatn-1 tax-2 tax-6 tbx-35 tcer-1 tsp-17 ttx-3 tyra-3 ubc-22 ubc-9 unc-101 unc-104 unc-11 unc-115 unc-116 unc-119 unc-14 unc-30 unc-33 unc-34 unc-36 unc-40 unc-49 unc-5 unc-51
unc-52 unc-55 unc-6 unc-60 unc-73 unc-77 unc-94 unc-97 vab-3 vbh-1 vglu-2 wdr-46 wrm-1 xpb-1 ykt-6 zag-1 zig-10 zig-4 ztf-8 zyg-1

Gene set: cellular modified amino acid biosynthetic process (GO:0042398)
